Organism: Homo sapiens
Source: Comparative Toxicogenomics Database

Marker or mechanism genes (38):
- NPPB (natriuretic peptide B): PMID 20408845, 21351102
- SOD2 (superoxide dismutase 2): PMID 20110409
- GDF2 (growth differentiation factor 2): PMID 26801773
- PRKG1 (protein kinase cGMP-dependent 1): PMID 21351102
- CD40LG (CD40 ligand): PMID 15302794
- HTR2B (5-hydroxytryptamine receptor 2B): PMID 14659797
- KCNA5 (potassium voltage-gated channel subfamily A member 5): PMID 27522126
- FBLN5 (fibulin 5): PMID 12189163
- ACVRL1 (activin A receptor like type 1): PMID 26540443
- TGFA (transforming growth factor alpha): PMID 18424623
- LOX (lysyl oxidase): PMID 24614111
- NOS3 (nitric oxide synthase 3): PMID 21144100
- BMPR2 (bone morphogenetic protein receptor type 2): PMID 11590841, 11893684, 12358323, 16297860, 20496075
- KCNMA1 (potassium calcium-activated channel subfamily M alpha 1): PMID 28090300
- KCNK3 (potassium two pore domain channel subfamily K member 3): PMID 30365877
- FOXO1 (forkhead box O1): PMID 27663689
- CA9 (carbonic anhydrase 9): PMID 20110409
- CCL2 (C-C motif chemokine ligand 2): PMID 15302794, 30418988
- ACE (angiotensin I converting enzyme): PMID 12359135
- ARG2 (arginase 2): PMID 24951775
- EDNRB (endothelin receptor type B): PMID 15927975
- ATP7A (ATPase copper transporting alpha): PMID 24614111
- CCL1 (C-C motif chemokine ligand 1): PMID 22507635
- NFATC2 (nuclear factor of activated T cells 2): PMID 27522126
- MIR204 (microRNA 204): PMID 26224795
- CXCL8 (C-X-C motif chemokine ligand 8): PMID 15302794
- RETNLA: PMID 20582166
- EDN1 (endothelin 1): PMID 12391278, 20929026, 20967148, 7549228, 9918753
- TPH1 (tryptophan hydroxylase 1): PMID 18506000
- LEPR (leptin receptor): PMID 30689673
- SLC6A4 (solute carrier family 6 member 4): PMID 18506000
- CBLN2 (cerebellin 2 precursor): PMID 23502781
- SLC31A1 (solute carrier family 31 member 1): PMID 24614111
- GBA1 (glucosylceramidase beta 1): PMID 12359135
- ABCA3 (ATP binding cassette subfamily A member 3): PMID 26780485
- HIF1A (hypoxia inducible factor 1 subunit alpha): PMID 20110409
- EIF2AK4 (eukaryotic translation initiation factor 2 alpha kinase 4): PMID 24292273
- ALOX5 (arachidonate 5-lipoxygenase): PMID 14726295

Therapeutic target genes (4):
- ACE2 (angiotensin converting enzyme 2): PMID 31931441
- BRD4 (bromodomain containing 4): PMID 26224795
- CALCA (calcitonin related polypeptide alpha): PMID 1357980
- TNF (tumor necrosis factor): PMID 2518282

Disease: Hypertension, Pulmonary
Identifier: MESH:D006976
